tail-anchored membrane protein insertion into ER membrane (GO:0071816)
Mus musculus, miEAA, GO Annotations indirect mature

microRNAs (29):
mmu-miR-105, mmu-miR-136-5p, mmu-miR-149-5p, mmu-miR-150-5p, mmu-miR-186-5p, mmu-miR-1971, mmu-miR-1981-5p, mmu-miR-1983, mmu-miR-24-3p, mmu-miR-291a-3p, mmu-miR-294-3p, mmu-miR-295-3p, mmu-miR-302a-3p, mmu-miR-302b-3p, mmu-miR-302d-3p, mmu-miR-3082-5p, mmu-miR-3110-5p, mmu-miR-340-5p, mmu-miR-34b-5p, mmu-miR-362-5p, mmu-miR-412-3p, mmu-miR-466f, mmu-miR-466f-5p, mmu-miR-5125, mmu-miR-5127,
mmu-miR-665-3p, mmu-miR-706, mmu-miR-742-3p, mmu-miR-804
